Compounds and their targets, Probes & Drugs
Organism: Homo sapiens

PD195255: CASP3 (inhibitor; covalent)
PD195257: CASP3 (inhibitor; covalent)
PD195259: CASP3 (inhibitor; covalent)
Ac-DEVD-CMK: CASP3 (inhibitor; covalent; biochemical pActivity 4.87); CASP7 (inhibitor; covalent)
PD194664: CASP3 (inhibitor; covalent; biochemical pActivity 5.22)
PD004603: CASP3 (inhibitor; covalent; biochemical pActivity 5.76)
PD004638: CASP3 (inhibitor; covalent; biochemical pActivity 6.94; cellular pActivity 5.12); CASP7 (biochemical pActivity 7.02)
Ac-DMQD-CHO trifluoroacetate salt: CASP3 (inhibitor; covalent; biochemical pActivity 7.88); CASP7 (inhibitor; covalent)
PD193411: CASP3 (inhibitor; covalent; biochemical pActivity 8.15)
Ac-FLTD-CMK: CASP5 (biochemical pActivity 6.48); CASP1 (inhibitor; covalent; biochemical pActivity 7.33)
uracil 20: CASP5 (inhibitor; biochemical pActivity 5.53); CASP1 (inhibitor; covalent; biochemical pActivity 8.01; cellular pActivity 7.42)
TRICIRIBINE PHOSPHATE: CASP6 (biochemical pActivity 4.53)
PD217929: CASP6 (biochemical pActivity 4.95); GFER (biochemical pActivity 5.98)
ML183 Analog: CASP6 (biochemical pActivity 4.97)
PD011796: CASP6 (biochemical pActivity 5.15); APAF1 (biochemical pActivity 4.81)
DNA2 inhibitor C5: CASP6 (biochemical pActivity 5.24); CTDSP1 (biochemical pActivity 5.25); DNA2 (cellular pActivity 4.61)
PD193758: CASP6 (inhibitor; covalent)
PACHYRRHIZIN: CASP7 (biochemical pActivity 4.7); CYP3A4 (biochemical pActivity 6.4); CASP1 (biochemical pActivity 4.5)
PD163871: CASP7 (biochemical pActivity 4.8); HSD17B10 (biochemical pActivity 4.5)
PD228168: CASP7 (biochemical pActivity 5.7); CASP1 (biochemical pActivity 5.9)
Caspase-3-IN-1: CASP7 (biochemical pActivity 7.82); CASP3 (biochemical pActivity 8.41; cellular pActivity 6.35)
PD085984: CASP7 (biochemical pActivity 8.3); CASP6 (biochemical pActivity 5.35); CASP3 (biochemical pActivity 9.3; cellular pActivity 6.17)
Fica: CASP7 (inhibitor; covalent)
PD193234: CASP7 (inhibitor; covalent)
PD193476: CASP7 (inhibitor; covalent)
PD193478: CASP7 (inhibitor; covalent)
PD193480: CASP7 (inhibitor; covalent)
PD193481: CASP7 (inhibitor; covalent)
PD193344: CASP7 (inhibitor; covalent); CASP3 (inhibitor; covalent)
PD193774: CASP7 (inhibitor; covalent); CASP3 (inhibitor; covalent)
PD194407: CASP7 (inhibitor; covalent); CASP3 (inhibitor; covalent)
PD194410: CASP7 (inhibitor; covalent); CASP3 (inhibitor; covalent)
PD194773: CASP7 (inhibitor; covalent); CASP8 (inhibitor; covalent); CASP3 (inhibitor; covalent)
PD082203: CASP8 (biochemical pActivity 5.02); CASP1 (biochemical pActivity 7.1)
PD082943: CASP8 (biochemical pActivity 5.16); CASP1 (biochemical pActivity 7.16)
PD082183: CASP8 (biochemical pActivity 5.53); CASP1 (biochemical pActivity 7.57)
PD084919: CASP8 (biochemical pActivity 5.59); CASP1 (biochemical pActivity 8.52)
PD081081: CASP8 (biochemical pActivity 5.67); CASP1 (biochemical pActivity 7.85)
PD083794: CASP8 (biochemical pActivity 5.68); CASP1 (biochemical pActivity 7.66)
PD084494: CASP8 (biochemical pActivity 5.71); CASP1 (biochemical pActivity 7.96)
